pipamazine
Rattus norvegicus, DrugCentral

Targets (5):
- Pgrmc1 (progesterone receptor membrane component 1): pKi 6.429; membrane receptor
- Htr1b (5-hydroxytryptamine receptor 1B): pKi 5.864; gpcr
- Adra1a (adrenoceptor alpha 1A): pIC50 8.29; gpcr
- Adra1b (adrenoceptor alpha 1B): pKi 8.848; gpcr
- Htr1a (5-hydroxytryptamine receptor 1A): pIC50 5.75; gpcr
